Relations of Homo sapiens PTCHD1 in MSigDB transcription factor motif sets, through Pathway Commons

PTCHD1 has its expression controlled by AHR; AR; BPTF; CUX1; E2F1; EGR1; EGR2; EGR3; ESR1; FOXC1; FOXD1; FOXF2; FOXO1; FOXO3; FOXO4; GATA1; GCM1; GTF3A; HAND1; HNF1A; LMO2; MAZ; MYOD1; NF1; NHLH1.
PTCHD1 has its expression controlled by NKX2-1; PAX2; PAX4; PPARA; REPIN1; SP1; SPZ1; SREBF1; STAT5A; STAT6; TCF3; TFCP2; TFDP1; XBP1; ZEB1.